Organism: Homo sapiens
Source: Enrichr library Rare Diseases GeneRIF ARCHS4 Predictions
Set type: genes associated with a disease
Resource: https://www.ncbi.nlm.nih.gov/gene/about-generif

Genes (200):
ABTB1 ACSL1 ADA2 ADAM8 ADCY7 ADGRE2 ADGRE5 ADORA2A AKNA AMPD3 AOAH AP5B1 APOBR AQP9 ARAP1 ARHGAP27 ARHGAP30 ARHGAP45 ARHGEF2 ARRB2 BCL3 C5AR1 CASP5 CCR1 CCR5
CD274 CD4 CD40 CD53 CD68 CDC42SE1 CEBPB CORO1A COTL1 CSF2RB CSK CTSS CTSZ CYBA CYTH1 CYTH4 DHX58 EFHD2 EHBP1L1 EHD1 ELF4 ELL EMILIN2 FCER1G FCGRT
FERMT3 FGR FMNL1 GBP2 GMIP GNAI2 GPR132 GPR84 GPSM3 GRAMD1A GRK2 GRN HCK HCLS1 HELZ2 HLA-A HLA-B HLA-C HLA-E ICAM1 IFNGR2 IL10RA IL17RA IL1RN IL4R
IRF1 IRF5 IRF7 IRF9 ISG20 ITGAX KLF13 LAPTM5 LCP1 LCP2 LGALS9 LILRA6 LILRB1 LILRB2 LILRB3 LILRB4 LITAF LRRC25 LSP1 LYN MAN2B1 MAP2K3 MAPKAPK2 MGAT1 MMP19
MOB3A MOB3C MPEG1 MSC MX2 MYD88 MYO1F MYO1G MYO9B NADK NBEAL2 NCF1 NCF1B NCF1C NCF2 NCF4 NFAM1 NFKB1 NFKB2 NFKBIE NINJ1 NLRC5 NOD2 OASL OGFR
OSCAR PARP10 PARP12 PFKFB3 PIK3AP1 PIK3CD PIK3R5 PILRA PIM3 PLAUR PLCB2 PLEKHO1 PLEKHO2 PPM1M PPP1R18 PRKCD PSAP PTAFR PTPN6 RAC2 RAPGEF1 RASSF5 RELB RHOG RIN3
RNF19B RPS6KA1 RUNX3 SBNO2 SECTM1 SELPLG SH3BP1 SIGLEC1 SIGLEC9 SIPA1 SIRPA SLAMF7 SLC15A3 SLC2A6 SLC43A2 SMAP2 SOCS3 SPI1 SQOR STAT5A STAT6 STK40 STX11 STXBP2 SUN2
TAP1 TCIRG1 TGFB1 THEMIS2 TICAM1 TLR2 TLR8 TMEM127 TNFAIP2 TNFRSF14 TNFRSF1B TNIP1 TOM1 TRAF1 TRIM25 TYMP TYROBP UNC93B1 VASP VAV1 VSIR WAS WIPF1 ZC3H12A ZDHHC18

Gene list: Myelitis
